GO term: L-lysine transmembrane transport
Species: Bos taurus
Database: Gene Ontology annotations
Description: The directed movement of L-lysine across a membrane.
Identifier: GO:1903401
Parent terms: is a L-lysine transport; is a L-alpha-amino acid transmembrane transport
Child terms with annotated genes: L-lysine import across plasma membrane (1)
Aspect: biological process
Evidence codes: IEA electronic annotation; ISS sequence or structural similarity

Genes annotated directly (1):
- SLC25A29 (solute carrier family 25 member 29): involved in, ISS; IEA

Genes annotated directly: involved in, IEA (6):
TMEM44, SLC66A1, SLC7A1, SLC7A2, SLC7A6, SLC7A3
